GO term: phosphatidylinositol 3-kinase regulator activity
Species: Xenopus laevis
Database: Gene Ontology annotations
Description: Modulates the activity of a phosphatidylinositol 3-kinase (PI3K). Regulatory subunits can link a PI3K catalytic subunit to upstream signaling events and help position the catalytic subunits close to their lipid substrates.
Identifier: GO:0035014
Synonyms: phosphoinositide 3-kinase regulator activity; PI3K regulator activity
Parent terms: is a kinase regulator activity
Aspect: molecular function
Evidence codes: ISS sequence or structural similarity

Genes annotated directly (1):
- pik3r1.S (phosphoinositide-3-kinase regulatory subunit 1 S homeolog): enables, ISS
